Organism: Homo sapiens
Source: Human Phenotype Ontology gene annotations

Genes with this phenotype in their diseases (11):
- HFE (homeostatic iron regulator): Symptomatic form of HFE-related hemochromatosis (ORPHA:465508, occasional)
- POR (cytochrome p450 oxidoreductase): Congenital adrenal hyperplasia due to cytochrome P450 oxidoreductase deficiency (ORPHA:95699, occasional)
- ANKRD55 (ankyrin repeat domain 55): Rheumatoid factor-negative polyarticular juvenile idiopathic arthritis (ORPHA:85408, occasional)
- BMP6 (bone morphogenetic protein 6): Symptomatic form of HFE-related hemochromatosis (ORPHA:465508, occasional)
- STAT4 (signal transducer and activator of transcription 4): Rheumatoid factor-negative polyarticular juvenile idiopathic arthritis (ORPHA:85408, occasional)
- GJB6 (gap junction protein beta 6): Hidrotic ectodermal dysplasia (ORPHA:189, occasional)
- IL2RB (interleukin 2 receptor subunit beta): Rheumatoid factor-negative polyarticular juvenile idiopathic arthritis (ORPHA:85408, occasional)
- IL2RA (interleukin 2 receptor subunit alpha): Rheumatoid factor-negative polyarticular juvenile idiopathic arthritis (ORPHA:85408, occasional)
- PTPN22 (protein tyrosine phosphatase non-receptor type 22): Rheumatoid factor-negative polyarticular juvenile idiopathic arthritis (ORPHA:85408, occasional)
- PTPN2 (protein tyrosine phosphatase non-receptor type 2): Rheumatoid factor-negative polyarticular juvenile idiopathic arthritis (ORPHA:85408, occasional)
- CD247 (CD247 molecule): Rheumatoid factor-negative polyarticular juvenile idiopathic arthritis (ORPHA:85408, occasional)

Further genes annotated to more specific terms (13):
- ASXL1 (ASXL transcriptional regulator 1)
- B3GAT3 (beta-1,3-glucuronyltransferase 3)
- CHST3 (carbohydrate sulfotransferase 3)
- COL3A1 (collagen type III alpha 1 chain)
- FLNA (filamin A)
- FMR1 (fragile X messenger ribonucleoprotein 1)
- GDF5 (growth differentiation factor 5)
- MAP3K7 (mitogen-activated protein kinase kinase kinase 7)
- MYL11 (myosin light chain 11)
- NOG (noggin)
- NONO (non-POU domain containing octamer binding)
- PQBP1 (polyglutamine binding protein 1)
- RNF13 (ring finger protein 13)

Phenotype: Abnormal metacarpophalangeal joint morphology
An anomaly of a metacarpophalangeal joint.
Identifier: HP:0011911
Synonyms: Abnormality of metacarpophalangeal joint; Abnormality of the knuckle
Parent terms: is a Abnormal metacarpal morphology
Child terms with annotated genes: Metacarpophalangeal synostosis (4); Metacarpophalangeal joint contracture (5); Metacarpophalangeal joint hyperextensibility (4)
